# OMIPALISIB

Organism: Homo sapiens
Source: Harmonizome dataset DGIdb Drug Targets 2026
Set type: drug
Association: protein-drug associations by data aggregation and curation
Measurement: association by data aggregation

Genes (20):
EML4, PIK3R1, NRAS, PIK3R4, PIK3R3, PIK3R5, PIK3R6, MAP2K1, PIK3R2, RET, PIK3CD, PIK3CB, AKT2, AKT3, PIK3CG, BRAF, PIK3CA, AKT1, MTOR, PTEN

Link: https://dgidb.org/results?searchType=drug&searchTerms=OMIPALISIB
